# cell surface

Organism: Bos taurus
Source: Gene Ontology annotations
Aspect: cellular component
Evidence codes: IBA biological aspect of ancestor; IDA direct assay; IEA electronic annotation; ISS sequence or structural similarity

The external part of the cell wall and/or plasma membrane.

Genes annotated directly (14):
- HTR3B (5-hydroxytryptamine receptor 3B): part of, IEA
- GREM1 (gremlin 1, DAN family BMP antagonist): colocalizes with, IEA
- ITGB6 (integrin subunit beta 6): is active in, IBA; IEA
- SULF1 (sulfatase 1): is active in, IBA | located in, IEA; ISS
- BACE1 (beta-secretase 1): located in, ISS; IEA | part of, ISS
- ABCC2 (ATP binding cassette subfamily C member 2): is active in, IEA | located in, IEA
- ITGA5 (integrin subunit alpha 5): is active in, IBA | located in, ISS; IEA
- TYROBP (transmembrane immune signaling adaptor TYROBP): is active in, IBA | located in, IEA; ISS
- LDLR (low density lipoprotein receptor): located in, IDA PMID:6313699; ISS; IEA
- AOC3 (amine oxidase copper containing 3): located in, ISS PMID:9653080
- BSN (bassoon presynaptic cytomatrix protein): part of, IEA
- APOA4 (apolipoprotein A4): colocalizes with, IEA
- ITGB1 (integrin subunit beta 1): is active in, IBA | located in, ISS
- CXCR3 (C-X-C motif chemokine receptor 3): is active in, IEA | located in, IEA

Genes annotated directly: located in, IEA (203):
A0A3Q1MBI9, A0AAF6ZDH4, ABCB11, ACHE, ACVR1B, ACVRL1, ADA, ADAM15, ADAM17, ADAMTS15, ADGRG6, ADGRV1, AJAP1, ANGPTL3, ANTXR2, ANXA1, ANXA9, APOH, AREG, ART1, B4GALT1, BGN, BMP10, BMPR2, BOLA-DRA,
C1QBP, C1R, C4B, C5, CAPN5, CCR10, CCR5, CCR9, CD14, CD200, CD226, CD28, CD34, CD40, CD44, CD46, CD47, CD9, CD93, CDH5, CLIC4, CLSTN2, CNTN2, CNTNAP2, CRIPTO,
CSF1R, CX3CR1, CXCR4, CYP2W1, DCBLD2, DSCAML1, DUOX1, EGFR, ELANE, ENPP3, EPCAM, EPHA2, EPHB6, EPO, ERP29, ERP44, F1MGU6, F2R, FAS, FCER1G, FCGR3A, FCRL3, FCRL5, FGF10, FGF22,
FGG, FSHR, FUT4, FZD10, FZD3, FZD5, FZD6, FZD9, G5E5G7, GHR, GP6, GPRC5B, GRIN2A, H2BC1, HBEGF, HHIP, HJV, HRG, HSPA5, HYAL4, IDE, IL12B, IL15RA, IL17RB, IL17RC,
IL2RB, IQGAP2, ITGA6, ITGA8, ITGAM, ITGB7, JAM2, KCNA5, KCNH2, KCNH5, KCNQ3, KDR, KLRK1, L1CAM, LAMP1, LBP, LIPG, LOC504295, LOC516008, LOC518224, LOC528040, LPAR2, LRFN1, LRP4, LRP6,
LRRC32, MASP1, MASP2, MELTF, MPL, MS4A1, MSN, NCAM1, NDP, NECTIN2, NGFR, NLGN2, NOD2, NOTCH1, NOTCH2, NOTCH4, NTRK1, OSCAR, PDGFC, PDGFRB, PICALM, PKD1, PLA2G1B, PLAU, PLAUR,
PLG, PLXNB3, PROM1, PROM2, PTPRC, PTPRJ, PTPRT, PXDN, RAMP2, RAMP3, RC3H2, RER1, ROS1, RTN4RL1, S100A10, SCARA5, SCN5A, SCUBE2, SELL, SERPINF2, SHH, SLAMF1, SLAMF9, SLC1A3, SLC32A1,
SLC46A2, SLC6A3, SLC7A11, SLITRK3, SLITRK6, SORL1, TFPI, TFRC, TGFBR2, THY1, TJP1, TJP2, TMEM102, TMX3, TNFRSF11A, TNFRSF12A, TNFRSF1A, TNR, TREML1, TSPAN14, TYRO3, VAMP4, VASN, WNT1, WNT4,
WNT5A, WNT5B, WNT6

Genes annotated directly: is active in, IBA (58):
ITGA9, OIT3, UMODL1, LOC100848575, AMBP, ITGB5, IL18R1, ISLR2, DIP2A, LOC518526, ENPP1, ITGB4, IL18RAP, LOC510798, IL1RAP, A0A3Q1ME67, ITGA10, CEACAM1, GP2, ITGA7, CLEC9A, MXRA8, SDC2, ITGAV, TREM1,
LOC101905403, GPC1, KLRC1, CD36, CLSTN3, GPC4, IL33R, ITGB3, KLRD1, STRC, NEO1, ITGAE, ITGB2, LRFN3, DCC, GPC2, KLRB1, WIF1, ITGAD, NKG2C, IGSF5, CST8, IL1R1, ZPLD1, LOC112441507,
FNDC1, OTOA, ITGBL1, FAM234A, HAVCR2, LOC112444752, LOC513869, LOC618737

Genes annotated directly: is active in, IBA | located in, IEA (25):
TIGIT, NLGN3, GLDN, ITGA4, LRFN5, DCSTAMP, LRFN2, SULF2, ITGA11, ITGA3, PCSK6, LY6D, SMIM1, LRFN4, SDC4, PDIA4, ITGAL, CD74, ITGB8, RTP2, LOC101904063, RTP1, ITGA2, ITGA1, SCARB1

Genes annotated directly: located in, IEA | is active in, IBA (4):
- CLEC7A (C-type lectin domain containing 7A)
- PDIA3 (protein disulfide isomerase family A member 3)
- SDC1 (syndecan 1)
- UMOD (uromodulin)

Genes annotated directly: is active in, IEA (16):
- ADAM32 (ADAM metallopeptidase domain 32)
- ATP1A2 (ATPase Na+/K+ transporting subunit alpha 2)
- CHRD (chordin)
- DAG1 (dystroglycan 1)
- EFNB1 (ephrin B1)
- IL23R (interleukin 23 receptor)
- IRAK1 (interleukin 1 receptor associated kinase 1)
- IRAK4 (interleukin 1 receptor associated kinase 4)
- KCNJ1 (potassium inwardly rectifying channel subfamily J member 1)
- MDGA1 (MAM domain containing glycosylphosphatidylinositol anchor 1)
- MYH9 (myosin heavy chain 9)
- RS1 (retinoschisin 1)
- SARM1 (sterile alpha and TIR motif containing 1)
- SLC1A1 (solute carrier family 1 member 1)
- TIRAP (TIR domain containing adaptor protein)
- TMIGD1 (transmembrane and immunoglobulin domain containing 1)

Genes annotated directly: located in, IEA; ISS (14):
- C4A (complement component 4A)
- APP (amyloid beta precursor protein)
- IGF2R (insulin like growth factor 2 receptor)
- INTU (inturned planar cell polarity protein)
- AAMP (angio associated migratory cell protein)
- LPAR1 (lysophosphatidic acid receptor 1)
- HCST (hematopoietic cell signal transducer)
- IL2RG (interleukin 2 receptor subunit gamma)
- THBS1 (thrombospondin 1)
- ADRA2B (adrenoceptor alpha 2B)
- TGFB1 (transforming growth factor beta 1)
- SRPX2 (sushi repeat containing protein X-linked 2)
- AGER (advanced glycosylation end-product specific receptor)
- CD40LG (CD40 ligand)

Genes annotated directly: located in, ISS; IEA (16):
ADAM10, C1QA, C1QB, C1S, C2, C3, CALR, CD63, CDH2, CFB, FAP, FCN1, KRT10, LYZL6, TGFBR1, TNS1

Genes annotated directly: located in, ISS (12):
- ACE2 (angiotensin converting enzyme 2)
- ADIPOQ (adiponectin, C1Q and collagen domain containing)
- ATP5IF1 (ATP synthase inhibitory factor subunit 1)
- DPP4 (dipeptidyl peptidase 4)
- EMP2 (epithelial membrane protein 2)
- F3 (coagulation factor III, tissue factor)
- FGL2 (fibrinogen like 2)
- GOT2 (glutamic-oxaloacetic transaminase 2)
- NRROS (negative regulator of reactive oxygen species)
- PDGFA (platelet derived growth factor subunit A)
- PHB1 (prohibitin 1)
- PHB2 (prohibitin 2)

Further genes annotated to more specific terms (172):
A0A3Q1LHS9, A0A3Q1LPJ9, A0A3Q1M4A5, A0A3Q1NAG4, ABCG1, ACE, ACKR2, ACKR4, ADGRA3, ALCAM, AMOT, ANO1, ANPEP, ASGR2, ASTN1, ATP6AP2, AZGP1, BoLA, BTN1A1, CCR3, CCR6, CCR7, CCR8, CCRL2, CD163,
CD163L1, CD19, CD1A, CD1B5, CD1D, CD1E, CD207, CD244, CD248, CD27, CD274, CD276, CD3D, CD3E, CD3G, CD4, CD5, CD79A, CD80, CD83, CD8A, CHRNA4, CLCN3, CLEC10A, CLEC12B,
CLEC4A, CLEC4D, CLEC4E, CLEC4F, CLEC4G, CLEC6A, CLPTM1, CSF2RA, CTLA4, CTSK, CXCL10, CXCR1, CXCR5, DNAI2, E1B813, E1BI37, EFNA5, ENG, ENPEP, EPOR, F1MHU6, FCER2, FCGR1A, FCGR2A, FCGR2B,
FCRL1, FCRL6, FCRLA, FLOT1, FOLR1, G3N2K2, G3X693, G3X7K3, G5E622, G5E6C5, GFRA1, GFRA2, GFRA3, GFRA4, GLRA1, GP1BA, GSR, HEPACAM, HMCN2, ICOS, IFI47, IGSF21, IL12RB1, IL12RB2, IL13,
IL13RA2, IL17A, IL21R, IL2RA, IL31RA, IL3RA, IL6R, IL6ST, IL7R, KCNMA1, LCT, LEPR, LIFR, LOC100336795, LOC101910148, LOC112442047, LOC112442048, LOC112443864, LOC112445787, LOC112447767, LOC512672, LOC522128, LOC529196, LOC529792, LOC617565,
LOC783508, LRP2, LY6G5B, LY6G5C, LY6G6C, LY9, MCAM, MILR1, MOG, MR1, P13752, P13753, P2RX1, P4HB, PDCD1LG2, PECAM1, PLET1, PRLR, PRND, RTN4RL2, S1PR1, SCNN1A, SCNN1B, SELE, SELP,
SEMA7A, SLAMF6, SLAMF7, SLAMF8, SLC22A11, SLC2A4, SPA17, TAS2R16, TFR2, TGFBR3, TLR8, TMC1, TMIGD2, TNFRSF13C, TNFRSF9, ULBP13, ULBP17, ULBP21, VTCN1, WC-7, WC1, XCR1

Identifier: GO:0009986
Synonyms: cell associated; cell bound
Parent terms: is a cellular anatomical structure
Child terms with annotated genes: external side of plasma membrane (223)
